Gene set: Mouse 376 VLMC
Species: Mus musculus
Database: Enrichr library Allen Brain Atlas 10x scRNA 2021
Set type: marker genes of a cell type
Resource: https://portal.brain-map.org/

Up-regulated or higher (120):
- Trpm3 (transient receptor potential cation channel, subfamily M, member 3)
- S100a10 (S100 calcium binding protein A10 (calpactin))
- Lix1l (Lix1-like)
- Asxl1 (ASXL transcriptional regulator 1)
- mt-Atp6 (ATP synthase 6, mitochondrial)
- 2310033P09Rik (RIKEN cDNA 2310033P09 gene)
- Lgals1 (lectin, galactose binding, soluble 1)
- Cdc42ep5 (CDC42 effector protein 5)
- Nxn (nucleoredoxin)
- H3f3a (H3.3 histone A)
- Reep3 (receptor accessory protein 3)
- Crlf3 (cytokine receptor-like factor 3)
- Serf2 (small EDRK-rich factor 2)
- Nr1h2 (nuclear receptor subfamily 1, group H, member 2)
- Pard6g (par-6 family cell polarity regulator gamma)
- Lrp1 (low density lipoprotein receptor-related protein 1)
- Tgfbr3 (transforming growth factor, beta receptor III)
- Adam9 (ADAM metallopeptidase domain 9)
- Ctsa (cathepsin A)
- Arhgap29 (Rho GTPase activating protein 29)
- Glul (glutamate-ammonia ligase)
- Cebpg (CCAAT/enhancer binding protein gamma)
- Ddr2 (discoidin domain receptor family, member 2)
- Adcy5 (adenylate cyclase 5)
- Tmem64 (transmembrane protein 64)
- Laptm4a (lysosomal-associated protein transmembrane 4A)
- Arhgap24 (Rho GTPase activating protein 24)
- Wnk1 (WNK lysine deficient protein kinase 1)
- Adam12 (ADAM metallopeptidase domain 12)
- Sncaip (synuclein, alpha interacting protein (synphilin))
- Cxcl12 (C-X-C motif chemokine ligand 12)
- Ctdsp2 (CTD small phosphatase 2)
- Slc7a11 (solute carrier family 7 (cationic amino acid transporter, y+ system), member 11)
- Eya2 (EYA transcriptional coactivator and phosphatase 2)
- Slc41a1 (solute carrier family 41, member 1)
- Hsd17b4 (hydroxysteroid (17-beta) dehydrogenase 4)
- Pals2 (protein associated with LIN7 2, MAGUK family member)
- BC004004 (cDNA sequence BC004004)
- Sptssa (serine palmitoyltransferase, small subunit A)
- mt-Cytb (cytochrome b, mitochondrial)
- Snx6 (sorting nexin 6)
- Arfgap3 (ARF GTPase activating protein 3)
- Atp6v0e (ATPase, H+ transporting, lysosomal V0 subunit E)
- mt-Co1 (cytochrome c oxidase I, mitochondrial)
- Adgra2 (adhesion G protein-coupled receptor A2)
- Trp53i11 (transformation related protein 53 inducible protein 11)
- Wls (wntless WNT ligand secretion mediator)
- 9530026P05Rik (RIKEN cDNA 9530026P05 gene)
- Tom1 (target of myb1 trafficking protein)
- Ggact (gamma-glutamylamine cyclotransferase)
- Notch2 (notch 2)
- Bicc1 (BicC family RNA binding protein 1)
- Sdk1 (sidekick cell adhesion molecule 1)
- Rhoa (ras homolog family member A)
- Lpp (LIM domain containing preferred translocation partner in lipoma)
- Slc20a2 (solute carrier family 20, member 2)
- Ampd3 (adenosine monophosphate deaminase 3)
- Wwox (WW domain-containing oxidoreductase)
- Ftl1 (ferritin light polypeptide 1)
- Cstb (cystatin B)
- mt-Co2 (cytochrome c oxidase II, mitochondrial)
- Nupr1 (nuclear protein transcription regulator 1)
- Dag1 (dystroglycan 1)
- Krcc1 (lysine-rich coiled-coil 1)
- mt-Nd1 (NADH dehydrogenase 1, mitochondrial)
- Nbl1 (NBL1, DAN family BMP antagonist)
- Ftl1-ps1 (ferritin light polypeptide 1, pseudogene 1)
- Gab2 (growth factor receptor bound protein 2-associated protein 2)
- Slc27a1 (solute carrier family 27 (fatty acid transporter), member 1)
- Slc16a6 (solute carrier family 16 (monocarboxylic acid transporters), member 6)
- Timp3 (tissue inhibitor of metalloproteinase 3)
- Mt1 (metallothionein 1)
- Irf2bp2 (interferon regulatory factor 2 binding protein 2)
- Gm40271 (predicted gene, 40271)
- Cnpy2 (canopy FGF signaling regulator 2)
- Atp1a2 (ATPase, Na+/K+ transporting, alpha 2 polypeptide)
- Fam174b (family with sequence similarity 174, member B)
- Igsf8 (immunoglobulin superfamily, member 8)
- Fut8 (fucosyltransferase 8)
- Mid1ip1 (Mid1 interacting protein 1 (gastrulation specific G12-like (zebrafish)))
- Rdh14 (retinol dehydrogenase 14 (all-trans and 9-cis))
- Leprot (leptin receptor overlapping transcript)
- Atp1b3 (ATPase, Na+/K+ transporting, beta 3 polypeptide)
- Txndc5 (thioredoxin domain containing 5)
- Stat3 (signal transducer and activator of transcription 3)
- Sos2 (SOS Ras/Rho guanine nucleotide exchange factor 2)
- Tmem60 (transmembrane protein 60)
- Tmem164 (transmembrane protein 164)
- Slc38a2 (solute carrier family 38, member 2)
- Polr2e (polymerase (RNA) II (DNA directed) polypeptide E)
- Ptk7 (PTK7 protein tyrosine kinase 7)
- B2m (beta-2 microglobulin)
- Lamc1 (laminin, gamma 1)
- Stat2 (signal transducer and activator of transcription 2)
- Cst3 (cystatin C)
- Mtss1 (MTSS I-BAR domain containing 1)
- Rbms1 (RNA binding motif, single stranded interacting protein 1)
- Kansl1l (KAT8 regulatory NSL complex subunit 1-like)
- mt-Nd4 (NADH dehydrogenase 4, mitochondrial)
- Cenpx (centromere protein X)
- Nup153 (nucleoporin 153)
- Eya1 (EYA transcriptional coactivator and phosphatase 1)
- Lamp2 (lysosomal-associated membrane protein 2)
- Islr (immunoglobulin superfamily containing leucine-rich repeat)
- Vezf1 (vascular endothelial zinc finger 1)
- Pcca (propionyl-Coenzyme A carboxylase, alpha polypeptide)
- 2610037D02Rik (RIKEN cDNA 2610037D02 gene)
- Anxa5 (annexin A5)
- Selenos (selenoprotein S)
- Mospd1 (motile sperm domain containing 1)
- Ctsl (cathepsin L)
- Ptn (pleiotrophin)
- Setd1b (SET domain containing 1B)
- Ndufb11 (NADH:ubiquinone oxidoreductase subunit B11)
- mt-Co3 (cytochrome c oxidase III, mitochondrial)
- Knop1 (lysine rich nucleolar protein 1)
- Aph1a (aph1 homolog A, gamma secretase subunit)
- Ndufs7 (NADH:ubiquinone oxidoreductase core subunit S7)
- Gng5 (G protein subunit gamma 5)
- Aifm3 (apoptosis-inducing factor, mitochondrion-associated 3)

Down-regulated or lower (422):
2900097C17RIK Aak1 AC154200.1 Acadl Actg1 Adgrl1 Ahcyl2 Akap11 Aldoa Ank3 Ankrd11 Ankrd12 Ankrd17 Anks1b Ap2b1 Ap2m1 App Araf Arb2a Arf1 Arf3 Arf5 Arhgap32 Arhgap5 Arhgef12
Arl3 Arl6ip1 Arl8b Arpc2 Arpc5l Ash1l Asxl2 Atp2a2 Atp2b1 Atp5f1a Atp5f1b Atp5if1 Atp6ap2 Atp6v1b2 Atp6v1e1 Atrx Atxn1 Atxn7l3b B230219D22Rik Bag1 Bbln BC005537 Bclaf1 Bex3 Bltp1
Brd10 Brk1 Btbd9 Cab39 Cacna1a Cacna1c Cadm2 Calm2 Calm3 Calr Camta1 Canx Cbx5 Ccnt2 Cd47 Cdc42bpa Celf1 Cfl1 Chka Cisd1 Clcn3 Clcn4 Clip3 Clock Clstn1
Clta Cltb Cltc Cnbp Cops9 Cox14 Cox7a2l Cox7b Cpeb3 Cpsf6 Crebbp Cript Crk Csde1 Csnk1a1 Ctbp1 Ctsb Cx3cl1 Cyfip2 Dclk1 Ddah1 Ddx17 Ddx24 Ddx3x Ddx5
Ddx50 Dennd5b Dip2c Dlgap1 Dlgap4 Dnaaf9 Dnajc5 Dnmt3a Dst Dtna Dync1i2 Dynll1 Dynll2 Dynlrb1 Dynlt3 Dzip3 Eef1g Eef2 Efr3a Eid1 Eif1b Eif3a Eif4a2 Eif4g3 Eif5a
Elmod1 Elob Etnk1 Exoc4 Exoc6b Fam168a Farp1 Fbxl17 Fbxo9 Fgf12 Flywch1 Fnip1 Frmpd4 Fus G3bp2 Gabarapl1 Gabrb1 Gbf1 Gdi1 Gdi2 Ggnbp2 Glg1 Glp2r Gm10036 Gm10076
GM26694 Gnaq Gpatch8 Gphn Gpi1 Gpm6a Grb2 Gria3 Grin2a Grina Grm5 H2az1 Hdgfl3 Hectd4 Herc1 Herc2 Hivep2 Hnrnpa1 Hnrnpa2b1 Hnrnph1 Hnrnph3 Hnrnpu Hp1bp3 Hsp90aa1 Hsp90b1
Hspa8 Hsph1 Huwe1 Iqsec1 Kansl1 Kcnq1ot1 Kidins220 Kif1b Klc1 Large1 Lcor Lmbrd1 Lpgat1 Luc7l3 Macrod2 Mad1l1 Magi2 Map1b Mapk1 Matr3 Mbd5 Mbnl2 Mcrip1 Mdh1 Meg3
Mff Mien1 Mlf2 Mmd Mmp16 Morf4l2 Mpc1 Pfn2 Mrtfb Mtch1 Mtcl1 Myo9a Nap1l1 Nbea Ncam1 Nckap1 Ncoa1 Ndufb3 Ndufb5 Negr1 Nf1 Nfix Nicol1 Nkain2 Nlrc4
Nmnat2 Npepps Nrxn3 Nsf Ntrk3 Nucks1 Nucleolin Oaz2 Oip5os1 Orc5 Oxct1 Oxr1 Pafah1b1 Pbx1 Pcdh9 Pcmt1 Pcnp Pcsk1n Pde4dip Pea15a Pgam1 Phactr1 Pitpna Pkig Pkm
Pkp4 Plxna2 Pomp Ppm1a Ppm1e Ppp1cb Ppp1r12a Ppp2ca Ppp2r2b Ppp2r5c Ppp3ca Prkaca Prkacb Prkar1a Prkcz Psip1 Psmd7 Pten Ptk2 Ptp4a2 Ptprd Pum1 Pura R3hdm1 Rab10
Rab11fip2 Rab1a Rab6a Rab7 Rabep1 Rac1 Ralbp1 Rap1gds1 Rbfox1 Rbfox2 Rbm26 Reps2 Rere Rims1 Rnf11 Rnf14 Rnf187 Rpl11 Rpl3 Rpl36 Rpl37 Rpl4 Rpl6 Rps10 Rps20
Rpsa Rrp1 Rsrc2 Rsrp1 Rtl8a Rtn1 Rtn3 Rtn4 Sbno1 Scoc Sdha Sec62 Selenok Sem1 Septin7 Serbp1 Set Setbp1 Sik3 Skp1 Slc16a2 Slc25a3 Slc25a4 Slc30a9 Slc6a17
Smdt1 Smg6 Smim10l1 Snap25 Snap47 Sncb Snhg11 Snrnp70 Snx3 Sobp Sorbs1 Spag9 Spin1 Spop Sptan1 Add1 Srek1 Srgap3 Srp9 Srpk2 Srrm2 Srsf11 Ssbp2 Ssh2 Stmn1
Stxbp1 Sub1 Syngr1 Taok1 Tbca Tcaf1 Thra Thrb Timm13 Timm8b Tm9sf3 Tma7 Tmcc1 Tmem167 Tmod2 Tmsb4x Tnrc6b Tnrc6c Tom1l2 Tomm22 Tomm7 Tpi1 Tra2a Tra2b Trappc6b
Trappc9 Trim2 Trim35 Trim37 Trip12 Tspan3 Tspan5 Ttc14 Tuba1b Tubb5 Ube2d2a Ube2d3 Ube2k Ube3a Ubn2 Ubr3 Uchl1 Ulk2 Unc5c Uqcc2 Usp32 Usp34 Vamp2 Vapa Vdac1
Vps13b Wbp2 Wdfy3 Wdr7 Xpo7 Ybx1 Ywhae Ywhag Ywhah Ywhaq Ywhaz Zbtb38 Zcchc7 Zeb2 Zfand5 Zfp706 Zfr Zmat2 Zmynd11 Zmynd8 Zranb2 Zwint
